Organism: Homo sapiens
Source: Harmonizome dataset GWASdb SNP-Phenotype Associations
Set type: phenotype
Association: gene-phenotype associations by manual GWAS curation
Measurement: genetic association by data aggregation from genome-wide association and other genetic association studies

Genes (931):
FADS1, GCKR, TMEM258, FADS2, MYRF, FEN1, TBL2, CETP, ZPR1, LIPC, ABO, DOCK7, SUGP1, NUP93, APOB, APOE, APOC1, FADS3, F7, APOA5, ELOVL2, PLTP, SYCP2L, SYNE2, RAB3IL1,
LDLR, GALNT2, LPL, POLR1HASP, DSCAML1, LOC100507389, PCSK9, SIK3, CERS4, NTAN1, NECTIN2, BUD13, ATP10D, APOC4, AFF1, ADAMTS3, TOMM40, TMEM229B, CELSR2, CERT1, LPA, ACKR1, BAZ1B, PKD2L1, MLXIPL,
ABCG8, GMIP, NCAN, ZNF664, ZNF664-FAM101A, HMGCR, FTO, DOK7, AKR1C4, APOA1, CORIN, JMJD1C, HPR, ANKRD31, ABCA1, PBX4, CPT1A, SLC22A2, NFATC3, FRMD5, CAPN3, PINX1, NR1I3, ZNF512, PCIF1, LPAL2,
ANKDD1B, CTCF, MADD, VWF, ABCB11, BCAM, CALHM2, CD36, INSR, APOC1P1, HERPUD1, PRMT7, LOC157273, AGPAT1, SBF2, TYW1B, TM4SF5, HNF1A, STAG1, BTNL2, WIPI1, PLG, HLA-DRA, PSKH1, PEPD,
DAGLA, SLC22A3, POLK, MACO1, COBLL1, BEST1, CBLIF, SELE, OR4X1, ZNF101, GGT1, LCT, R3HDM1, PNLIPRP2, MCM6, ZNF568, ZNF600, SNX17, LINC00347, ABHD3, SPATA31H1, APOC3, SIDT2, PAFAH1B2, TRPM3,
PTPRJ, FBN3, MET, ILKAP, ITGA9, CNTNAP4, PDXDC1, RAB3GAP1, PLA2G15, GRIN3A, SLC12A3, REEP3, PLA2G6, SYT9, XKR6, NLRC5, HNF4A, DOCK1, DLG2, LDAH, PLCG1, SMARCA4, KCTD10, NUTF2, RUNX1,
THOC5, AGPAT3, CR1L, TIMD4, RBKS, TNXB, PLA2G4A, STIM2, RYR2, S1PR2, USH2A, JAKMIP1, KCNQ5, SPARC, GLIS3, FARS2, MATN2, RYR3, MRPS17, IGSF5, B4GALT4, MIR31HG, NTSR1, TMEM266, NALF1,
ATP13A5, GATAD2A, TEK, PDE10A, SHBG, SLC12A4, PVT1, PPT2, IRAK3, GTF3C2, GC, ADCY2, FRMD3, SLC1A2, UBXN4, GRIK2, MUC22, SETBP1, MICAL3, MYO16, ALDH2, ADGRB3, LRRC4C, BCL7B, SH2B3,
HRH4, LOC643542, MED13L, VPS35L, F13A1, COL24A1, MALRD1, CEACAM22P, EGFEM1P, BMPR2, TTC12, GNG4, CSMD1, TSBP1, FAM222B, CCDC88A, SELENON, PDE1C, DNM2, AGER, RASGEF1B, TICRR, ITPR2, KIF26B, NELL1,
F3, TGFB3, HECW2, RBFOX3, SCD5, MBNL1, CARD8, CASC15, RNF5, MAGI1, ZFYVE28, MTARC1, CD96, FMNL2, RAP1GDS1, MAP3K4, RNF43, DDX4, APOC2, THBS1, ASH2L, TXN, EVA1A, LYPD6B, SHLD1,
PTN, FLJ46010, TPRG1, MAP7, SLC12A8, CYP2B7P, AASS, DSTN, RNFT1, CADM1, ADARB2, ZHX2, TSPAN5, PID1, BMAL1, HECTD4, CNTNAP5, DDB2, DTWD2, SPPL3, SGIP1, MACROD2, SMG6, DNM3, SGSM2,
PRR11, CFAP299, PSPH, OSBPL3, ELMO1, IGF1R, CD38, FBN2, PDSS2, AGPAT4, BHLHE22, PREX1, IFT43, FAM135B, RSPO3, PKHD1, TMOD1, TOP1, LOC338667, FBLN5, FRMPD1, ADRA1A, ST3GAL1, NAV2, TMEM132D,
SCGN, ST3GAL4, ADD2, ERI3, GRIK4, LOC343052, CCDC6, CPLX2, QSOX1, BAALC, KPTN, COL27A1, SPATA17, TRIOBP, SV2B, FEZ2, SENP6, SLIT2, EPHA6, KCTD16, CR1, HCG27, GARRE1, MYO6, FDFT1,
RGS7, TTC32, MVK, LOC100506403, HECW1, PRKN, MICB, GCK, PTPRD, NALCN, FLVCR2, PDE3A, SCN3B, CCP110, LUC7L, DHRS1, SLC39A1, ANKS1A, KCNIP4, TMEM92, SLC24A2, PKIB, ALDH1L1-AS2, THSD4, ACOXL,
ZNF626, KLF7, NRXN3, KCNK2, PTK2B, CDH13, FHIT, LPP, DIP2C, LTBP1, TRDN, CCDC141, LRRC71, NPAS3, DCHS2, IL1RAP, MARCO, AIRE, KCNQ1, CNTN5, SLC44A3, ANGPT2, YIPF5, USP24, NTM,
CHI3L2, AVEN, CERS3, CSMD2, MIR100HG, GATAD2B, N4BP2, CRIM1, KDSR, SLC9A9, CERS6, VIT, PTK7, LAMA1, HS3ST4, CLEC3B, PALM2AKAP2, C19orf38, POU2F3, CCSER1, CTNND2, SLC22A12, POMC, ISM1, PACRG,
FER1L6, CUBN, OTOF, TOM1, DLGAP2, NRXN1, ALCAM, NRXN2, CEP128, CXXC5, ZNF599, GRID1, HLA-DQB1, ATXN1, ZNF385D, SV2C, IGF2R, SEMA7A, SEZ6L, DICER1-AS1, LGI2, DDX6, IKZF3, IGFBP4, SOBP,
RTN4, CDON, PLEKHA7, VTI1A, ADCY4, KCNK13, HMGXB4, CCDC47, TRIM61, SYNE3, POLR2A, PTPRN2, NOTCH4, SPNS2, SOX5, MLIP, POU6F2, NOVA2, SPSB1, ITGB1, ABCG5, NPC1L1, CDKAL1, PFKP, SRGAP3,
CD22, PLXDC2, PCYOX1, EI24, DNAH11, NME8, GPC6, CELSR1, ANKRD60, GRHL1, NFIB, KDM4C, SLC22A1, TTC9, CARMN, IMMP2L, PRPF31, SCARB1, EPHA8, ZRANB3, STOX1, CACNA2D1, CNTN4, WTIP, AARS2,
MOXD1, ABCA5, RUNX2, SEPTIN9, XRCC4, AGBL1, CADPS2, TRIM42, ARID1B, NOS1AP, GOLGA5, TMC5, ASXL3, GPM6A, PCDH15, ZFC3H1, PLEKHG1, LRIG1, CARM1, HAVCR1, KIAA1217, CPNE4, HFE, CACNA2D3, HDAC4,
EYA4, ADGRL2, CCND3, CDH11, SDC2, GPAM, F2, GP6, KIF1B, BBC3, SORCS1, ENDOD1, IFITM10, STK32B, EPHA3, GALNT15, KLF12, SMYD2, BCAP29, SYNPR, LINC00550, FLJ39080, ROBO2, TTC39B, MAGI2,
SCFD2, KCNMA1, VTA1, SLC39A7, PLAGL1, DPEP2, STKLD1, UBE3B, SLC38A12, TMPRSS6, PTPRT, SLC2A9, REPS1, PRKAR2B, PLA2G7, DOCK6, CFAP91, LCAT, PLEC, ZBTB20, CDH9, G6PD, CSNK1G3, CMIP, FRK,
SLC25A27, VLDLR, PABPC4, TDRD6, UBE2L3, DNAJC13, CYP39A1, STARD3, TRPS1, EFCAB13, UGT1A10, FUT2, CMTM6, PPARA, SLC39A8, NYNRIN, MMAB, RCL1, PSMD3, PRKCE, SYT17, ABCG2, FPR3, ALPL, ABCA8,
RNF150, PNPLA3, GP1BA, RBMS3, TSHZ2, MARCHF8, FAM13A, DAGLB, PAMR1, SNX13, RBM5, SPTY2D1, APOH, SPMIP4, PGS1, BRCA2, CDKN2B-AS1, GPLD1, SCUBE1, THPO, STAB1, ZNF257, PRKAG2, IRAG2, SLC14A2,
LIMCH1, TNFRSF13B, CHLSN, HAO1, THRB, TLE2, LRRC3B, TIMM23, ARL15, RPA3, GCSAML, PRKCA, LVRN, SGCZ, CPS1, TEKT5, FRMD4A, GRM1, MSRA, FAM163A, PHC1, FAM117B, RAF1, LARGE1, HBA1,
DENND4A, ANGPTL8, VMP1, TMEM79, AHCYL2, SETD2, RORA, ANXA9, BRAP, SYBU, EHBP1, ASAP3, TP63, ALK, LYRM4, C1orf220, SAMM50, SBNO1, GSK3B, PHLDB1, MTMR3, WDR72, SLC35D4, EVI5, METTL25B,
ANGPTL4, CDK6, CBLC, PCNX3, XPO7, RPS11, DPEP3, TERT, LRP2, NR1H3, PXK, TYMP, CCDC162P, LOC100507053, COL11A2, ATG7, DDX54, DOCK4, TFR2, AR, GFOD2, PPARGC1B, MMP26, ITGA4, GABBR2,
SAMD12, GALP, BTBD1, AP3B2, NCAPH2, PCSK5, WDR81, EPO, MMP25, ZFPM2, ZNF236, SHANK2, RNF213, MYO1H, MYOCD, TCF7L2, ADRA1D, FHOD3, C6, ENPP3, SLC30A4, OAS3, FAN1, SH3RF1, BEND3,
TMEM131L, PHYHIP, ANOS1, CYP4B1, FAH, FAM234A, PEBP4, TSPAN13, ADAMTS9-AS2, TGIF1, TTC41P, ANO3, CYP2U1, FBXL17, CTNNA2, SLIT3, TTC27, TRAPPC8, MKLN1, STK10, PCSK7, MEGF11, NEGR1, CPO, TMEM120B,
CENPC, FKBP7, TPCN2, L3MBTL4, INVS, ERBB4, GPR180, CAD, TMEM106B, CLCN3, ANKS1B, ADAM23, MYOM1, EMSY, FOXN3, LHPP, LOC100506127, NINL, WDFY4, DUOX1, AP3S2, OR51E1, CNTNAP2, TFPT, ACVRL1,
LUZP2, EHD3, AUNIP, POU1F1, ANO7, NOX4, ZMIZ1, ST6GALNAC3, ZNF57, NETO1, IQCN, PROC, LMBR1, FGF14, NKAIN2, MTSS1, CDHR1, LRFN5, DMXL2, LRRN2, DAXX, PCSK2, ATP2B2, TAPBP, CCDC190,
MTFR1L, RPS18, ID4, TEX10, SMR3A, ASTN2, ACR, RMDN2, LINC03122, DNAH2, TTC28, PNPT1, OPCML, ECT2L, CLDN16, FRMD6, PAX5, SAV1, PABPC1L, MECOM, HHAT, DLGAP1, LOXL2, SEMA5A, PLB1,
RAB3C, SRGAP1, IL20RA, CLCNKA, HPGDS, CA12, EXOC6, RPH3A, OXTR, PCDH9, ASIC2, SGMS2, NXN, IKZF2, TENM2, ALDH7A1, MFHAS1, PLCB4, PHF21B, SORCS3, C3, ENPEP, SERPINC1, ERCC3, SMARCAD1,
TMPRSS15, RASGRP4, ADAMTS16, CHODL, ZDHHC19, CHKA, ETFA, COL19A1, GINS1, LSAMP, SLC16A10, ALDH1B1, GCNT2, ERP44, FAM107B, BAIAP2, KIRREL3, ADAM29, HPCAL1, ARHGAP25, AP1M2, MYO7A, PPARG, ADAMTSL1, KSR2,
GBP2, DPYSL2, KCNG3, HTT, AFAP1L1, PLXNC1, FAM3B, UBTD2, CSMD3, TRIB1, ASPA, ZBTB37, KIF16B, WWOX, HIVEP1, TPM4, IGSF21, KLF6, EGFR, GPR139, IPO8, CREB5, ENG, FGFR2, INTS9,
MYH14, IL1RAPL2, GRID2, AGMO, ZAN, EED, ATL1, ACSS1, GUCY1A2, IQCJ, LCP1, EHMT1, NCR3LG1, PCYT1A, PLEKHA8, WARS2, SUSD6, PDE4D, NUP35, RNF10, FKBP14, SHROOM2, CA10, RHBDD2, GATC,
DFFB, PKNOX2, BFSP1, TSPYL1, FSD1L, SH3BP4, CABLES1, FBXO32, ARHGAP28, LARS2, ATF2, PHEX, KLHL29, RBMS1, ST8SIA6, MDGA2, NIN, CNTN3, NRG3, CHRDL1, SCRN1, MYB, CYP19A1, SLC17A3, ADGRD1,
CD300E, CST7, TFRC, SPTA1, TMEM86B

Gene list: abnormality of lipid metabolism
Link: http://jjwanglab.org/gwasdb/gwasdb2/gwasdb2/go_trait/HP:0003119
